Organism: Homo sapiens
Source: Enrichr library HuBMAP ASCTplusB augmented 2022
Set type: marker genes of a cell type
Resource: https://hubmapconsortium.github.io/ccf-asct-reporter/

Genes (102):
- ABCE1 (ATP binding cassette subfamily E member 1)
- ABITRAM (actin binding transcription modulator)
- ADH5 (alcohol dehydrogenase 5 (class III), chi polypeptide)
- ARFGAP3 (ARF GTPase activating protein 3)
- ARL8B (ARF like GTPase 8B)
- ARMCX1 (armadillo repeat containing X-linked 1)
- ARSK (arylsulfatase family member K)
- ASNSD1 (asparagine synthetase domain containing 1)
- BBS7 (Bardet-Biedl syndrome 7)
- BMERB1 (bMERB domain containing 1)
- BNIP3L (BCL2 interacting protein 3 like)
- C1orf216 (chromosome 1 open reading frame 216)
- CDADC1 (cytidine and dCMP deaminase domain containing 1)
- CDK2AP1 (cyclin dependent kinase 2 associated protein 1)
- CEP63 (centrosomal protein 63)
- CFL2 (cofilin 2)
- CIBAR1 (CBY1 interacting BAR domain containing 1)
- CNPY4 (canopy FGF signaling regulator 4)
- CNRIP1 (cannabinoid receptor interacting protein 1)
- CPNE3 (copine 3)
- CRIP2 (cysteine rich protein 2)
- CTR9 (CTR9 component of Paf1/RNA polymerase II complex)
- DDX1 (DEAD-box helicase 1)
- DTD1 (D-aminoacyl-tRNA deacylase 1)
- DYNC1LI2 (dynein cytoplasmic 1 light intermediate chain 2)
- EEF1A1 (eukaryotic translation elongation factor 1 alpha 1)
- EID1 (EP300 interacting inhibitor of differentiation 1)
- EIF2A (eukaryotic translation initiation factor 2A)
- EIF5A2 (eukaryotic translation initiation factor 5A2)
- EMP3 (epithelial membrane protein 3 (MAM blood group))
- ERLEC1 (endoplasmic reticulum lectin 1)
- EVA1A (eva-1 homolog A, regulator of programmed cell death)
- FAM86DP (family with sequence similarity 86 member D, pseudogene)
- FCF1 (FCF1 rRNA-processing protein)
- FEZ1 (fasciculation and elongation protein zeta 1)
- FKBP9 (FKBP prolyl isomerase 9)
- GLT8D1 (glycosyltransferase 8 domain containing 1)
- GNB4 (G protein subunit beta 4)
- GNPDA2 (glucosamine-6-phosphate deaminase 2)
- GPATCH11 (G-patch domain containing 11)
- GSPT2 (G1 to S phase transition 2)
- GYPC (glycophorin C (Gerbich blood group))
- HNRNPDL (heterogeneous nuclear ribonucleoprotein D like)
- HPF1 (histone PARylation factor 1)
- HSP90B1 (heat shock protein 90 beta family member 1)
- HYCC1 (hyccin PI4KA lipid kinase complex subunit 1)
- IKBIP (IKBKB interacting protein)
- JRKL (JRK like)
- LARS1 (leucyl-tRNA synthetase 1)
- LATS2 (large tumor suppressor kinase 2)
- MAK16 (MAK16 homolog)
- MAP7D3 (MAP7 domain containing 3)
- MIP (major intrinsic protein of lens fiber)
- MORF4L1 (mortality factor 4 like 1)
- MRAS (muscle RAS oncogene homolog)
- MTHFD1L (methylenetetrahydrofolate dehydrogenase (NADP+ dependent) 1 like)
- MTHFD2 (methylenetetrahydrofolate dehydrogenase (NADP+ dependent) 2, methenyltetrahydrofolate cyclohydrolase)
- NCBP2 (nuclear cap binding protein subunit 2)
- NECAP2 (NECAP endocytosis associated 2)
- NFE2L2 (NFE2 like bZIP transcription factor 2)
- NOL10 (nucleolar protein 10)
- PARVA (parvin alpha)
- PCDHGC3 (protocadherin gamma subfamily C, 3)
- PFDN4 (prefoldin subunit 4)
- PLRG1 (pleiotropic regulator 1)
- POLH (DNA polymerase eta)
- PPIB (peptidylprolyl isomerase B)
- PPME1 (protein phosphatase methylesterase 1)
- PRKAR1A (protein kinase cAMP-dependent type I regulatory subunit alpha)
- RAP1GDS1 (Rap1 GTPase-GDP dissociation stimulator 1)
- RARS2 (arginyl-tRNA synthetase 2, mitochondrial)
- RASA3 (RAS p21 protein activator 3)
- RBMS2 (RNA binding motif single stranded interacting protein 2)
- RECQL (RecQ like helicase)
- REXO2 (RNA exonuclease 2)
- RFLNB (refilin B)
- RPE (ribulose-5-phosphate-3-epimerase)
- RSU1 (Ras suppressor protein 1)
- RUVBL1 (RuvB like AAA ATPase 1)
- SERPINE2 (serpin family E member 2)
- SGCB (sarcoglycan beta)
- SGTB (small glutamine rich tetratricopeptide repeat co-chaperone beta)
- SNAI2 (snail family transcriptional repressor 2)
- SNAPC1 (small nuclear RNA activating complex polypeptide 1)
- SPA17 (sperm autoantigenic protein 17)
- SSH1 (slingshot protein phosphatase 1)
- SSR3 (signal sequence receptor subunit 3)
- STX2 (syntaxin 2)
- SYDE1 (synapse defective Rho GTPase activating protein 1)
- TANK (TRAF family member associated NFKB activator)
- TARS1 (threonyl-tRNA synthetase 1)
- TCEAL3 (transcription elongation factor A like 3)
- TM2D2 (TM2 domain containing 2)
- TMEM263 (transmembrane protein 263)
- TRIM44 (TRIM family member 44)
- TTC9C (tetratricopeptide repeat domain 9C)
- TXNDC12 (thioredoxin domain containing 12)
- USP14 (ubiquitin specific peptidase 14)
- VIM (vimentin)
- WDR41 (WD repeat domain 41)
- ZNF25 (zinc finger protein 25)
- ZNHIT6 (zinc finger HIT-type containing 6)

Set: Lens Fiber cell - Eye
